Dynamin GTPase
Homo sapiens, Enrichr library Pfam InterPro Domains

Set type: genes whose proteins contain a domain or belong to a family
Resource: ftp://ftp.ebi.ac.uk/pub/databases/interpro/

Genes (13):
- EHD2 (EH domain containing 2)
- MX2 (MX dynamin like GTPase 2)
- EHD3 (EH domain containing 3)
- DNM1L (dynamin 1L)
- IPR001401
- DNM1 (dynamin 1)
- MX1 (MX dynamin like GTPase 1)
- DNM2 (dynamin 2)
- EHD1 (EH domain containing 1)
- MFN1 (mitofusin 1)
- MFN2 (mitofusin 2)
- EHD4 (EH domain containing 4)
- OPA1 (OPA1 mitochondrial dynamin like GTPase)
